Organism: Homo sapiens
Source: KEA3, GTEx.coexp library
Content: genes co-expressed with the kinase across GTEx samples

Co-expressed genes (300):
ACTL6A ALG10 ALYREF ANAPC1 ARHGAP11A ASCC3 ASF1B ASPM ATAD2 ATAD5 AURKA AURKB BIRC5 BOLA2 BORA BRCA1 BRCA2 BRIP1 BUB1 BUB1B BUB3 C4orf46 C5orf34 CBX3 CCDC138
CCDC18 CCNA2 CCNB1 CCNB2 CCNF CCT5 CCT8 CDC20 CDC25A CDC25C CDC45 CDC6 CDCA2 CDCA3 CDCA4 CDCA5 CDCA7 CDCA8 CDK1 CDT1 CENPA CENPE CENPF CENPH CENPI
CENPK CENPL CENPM CENPN CENPW CEP55 CHAF1A CHEK1 CIP2A CKAP2 CKAP2L CKS1B CKS2 CLSPN CPSF3 CSTF2 CSTF3-DT DARS2 DCAF13 DCUN1D5 DDIAS DEPDC1 DEPDC1-AS1 DEPDC1B DEPDC4
DHFR DIAPH3 DKC1 DLGAP5 DNMT1 DSCC1 DSN1 DTL DTYMK E2F1 E2F7 ECT2 EIF5A EME1 ENO1 ERCC6L ESCO2 EXO1 EXOSC3 EXOSC9 EZH2 FAM111B FANCA FANCB FANCD2
FANCI FBXO5 FEN1 FIGNL1 FIRRM FOXM1 GARS1 GART GEN1 GINS1 GINS2 GINS4 GNAS-AS1 GSTCD GTF2H3 GTSE1 H2AX H2AZ1 HASPIN HAUS1 HAUS6 HAUS8 HELLS HJURP HMGA1
HMGA2 HMGB2 HMMR IGF2BP3 IKBIP INCENP IQGAP3 KIF11 KIF14 KIF15 KIF18A KIF18B KIF20A KIF20B KIF23 KIF4A KIFC1 KNL1 KNTC1 KPNA2 KPNB1 LDHA LINC01572 LINC01775 LMNB1
LMNB2 MAD2L1 MASTL MCM10 MCM2 MCM3 MCM4 MCM5 MCM6 MCM8 MGAT2 MIS18A MIS18BP1 MKI67 MMS22L MND1 MTFR2 MYBL2 NCAPD2 NCAPG NCAPG2 NCAPH NCBP1 NDC1 NDC80
NEIL3 NEK2 NIPA2 NPM1 NPM3 NRAS NSD2 NUF2 NUP205 NUP37 NUSAP1 OIP5 ORC1 ORC6 PAICS PARPBP PBK PCLAF PCNA PFAS PGAM1 PIF1 PIMREG PLK1 PLK4
POC1A POLA2 POLD1 POLE2 POLH POLQ POP1 PPAT PPIH PRC1 PRIM1 PRKDC PRR11 PTTG1 RACGAP1 RAD18 RAD51 RAD51AP1 RAD54B RAD54L RAN RANBP1 RARS1 RBL1 RCC1
RFC3 RFC4 RFC5 RFWD3 RHNO1 RMI2 RNASEH2A RPA3 RPL22L1 RRM1 RRM2 RUMY1 RUMY2 RUMY4 RUVBL1 SAAL1 SASS6 SCARNA22 SGO1 SGO2 SHCBP1 SKA1 SKA3 SKP2 SLX4IP
SMC2 SMC4 SNHG3 SNORA73B SNORD17 SNRPD1 SNRPE SNRPF SPC24 SPC25 SPDL1 STIL SUZ12 TCF19 TDP1 TEDC2 TFDP1 TICRR TIMELESS TIPIN TK1 TMA16 TMPO TMX1 TONSL
TOP2A TOPBP1 TPX2 TRAIP TRIM59 TRIP13 TROAP TTF2 TTK TUBA1C TUBB TYMS UBE2C UBE2T VRK1 WDHD1 WDR76 XRCC2 ZNF215 ZNF367 ZNF492 ZNF695 ZNF724 ZWILCH ZWINT

Kinase: MELK (maternal embryonic leucine zipper kinase)
